negative regulation of receptor binding
Homo sapiens, Gene Ontology annotations

Any process that stops, prevents or reduces the frequency, rate or extent of a protein or other molecule binding to a receptor.

Identifier: GO:1900121
Synonyms: down regulation of receptor binding; down-regulation of receptor binding; downregulation of receptor binding
Parent terms: is a negative regulation of protein binding; is a regulation of receptor binding
Aspect: biological process
Evidence codes: IMP mutant phenotype

Genes annotated directly (1):
- PTPRF (protein tyrosine phosphatase receptor type F): involved in, IMP PMID:23358419
